# ribonucleoside diphosphate catabolic process

Organism: Homo sapiens
Source: miEAA, miRPathDB GO Biological process mature

microRNAs (2):
hsa-miR-4456 hsa-miR-323b-3p
